Organism: Mus musculus
Source: miEAA, NPInter mature

microRNAs (10):
- mmu-miR-297a-3p
- mmu-miR-297b-3p
- mmu-miR-466a-3p
- mmu-miR-466d-3p
- mmu-miR-466c-3p
- mmu-miR-466b-3p
- mmu-miR-297c-3p
- mmu-miR-1894-3p
- mmu-miR-466e-3p
- mmu-miR-139-5p

microRNA set: Cd2ap
